Organism: Homo sapiens
Source: Harmonizome
Sets of proteins targeted by drugs by data aggregation

HSP90AA1, ATXN2, BAZ2B, KDM4A, EHMT2 (SERTACONAZOLE NITRATE)
BRAF, NRAS, RAF1, SRC, LCK (CCT241161)
PLA2G1B, ANXA1, NR3C1, AR (CLOBETASOL; 16beta-Methylpregna-1,4-diene-3,20-dione bearing hydroxy groups at the 11beta and 17alpha positions, fluorine at position 9, and a chlorine substituent at position 21. It is used as its 17alpha-propionate ester to treat various skin disorders, including exzema and psoriasis. (Chemical Entities of Biological Interest Ontology, CHEBI_205919))
BRD4 (BZT-7)
BCL2, PRKCA (APRINOCARSEN)
ACVR1B, BMPR1B, TGFBR1, TGFBR2, TGFB1 (GALUNISERTIB)
TP53, NFE2L2, AR (KRESOXIM-METHYL)
NPR1 (MUTANT ANP)
ADORA2B (DAX)
ACVR2A, INHBA, TGFB1 (SOTATERCEPT)
PLIN1, PKD2L1, ALDH1A1, KDM4A, NFE2L2 (CITRATE)
PPARG, AR (BENSULIDE; A benzene that has formula C14H24NO4PS3. (Chemical Entities of Biological Interest Ontology, CHEBI_81899))
ANXA2, FGA, PLG (ANISTREPLASE)
ABCC3, ABCG2, ABCB1, CYP2C19 (ETRAVIRINE)
ADRB3, ADRB1, ADRB2 (CARAZOLOL)
ACACA, ACACB (CLESACOSTAT)
PLG, SLC2A4, BDNF (NYSTATIN; A polyene macrolide antibiotic; part of the nystatin complex produced by several Streptococcus species. The keto-form of nystatin A1. (Chemical Entities of Biological Interest Ontology, CHEBI_7660))
USP1, TP53, GMNN, AR (ALEXIDINE DIHYDROCHLORIDE)
GPR17, P2RY14 (UDP-GLUCOSE)
APOA1 (CER-001)
AR (DIMETHYLAMINOETHANOL)
AR (TRENBOLONE ACETATE)
ADORA1 (DU172)
BDKRB1 (PS020990)
ADRA1B, ADRA1A (PHENDIMETRAZINE)
BAZ2B (PHTHALYLSULFATHIAZOLE)
AOAH, MGLL, FAAH (JZL195)
IGH, BTK, TP53 (PIRTOBRUTINIB)
BDKRB2 (FR167344)
MERTK, AXL, CSF1R (ADRIXETINIB)

Collection: DGIdb Drug Targets 2026
